# GO0055085 transmembrane transport

Organism: Homo sapiens
Source: miEAA, miRWalk GO mature

microRNAs (173):
hsa-let-7a-5p, hsa-let-7b-5p, hsa-let-7c-3p, hsa-let-7c-5p, hsa-let-7d-5p, hsa-let-7e-5p, hsa-let-7f-5p, hsa-let-7g-5p, hsa-miR-1-3p, hsa-miR-100-5p, hsa-miR-101-3p, hsa-miR-103a-3p, hsa-miR-106b-3p, hsa-miR-106b-5p, hsa-miR-10a-5p, hsa-miR-10b-5p, hsa-miR-1180-3p, hsa-miR-122-5p, hsa-miR-1224-5p, hsa-miR-1226-3p, hsa-miR-1227-3p, hsa-miR-1229-3p, hsa-miR-124-3p, hsa-miR-125a-3p, hsa-miR-125a-5p,
hsa-miR-125b-5p, hsa-miR-126-3p, hsa-miR-126-5p, hsa-miR-1260b, hsa-miR-1262, hsa-miR-128-3p, hsa-miR-1296-5p, hsa-miR-1301-3p, hsa-miR-130b-3p, hsa-miR-130b-5p, hsa-miR-132-3p, hsa-miR-133a-3p, hsa-miR-134-5p, hsa-miR-138-5p, hsa-miR-140-3p, hsa-miR-142-3p, hsa-miR-143-3p, hsa-miR-148a-3p, hsa-miR-148b-3p, hsa-miR-149-5p, hsa-miR-151a-5p, hsa-miR-155-5p, hsa-miR-15a-5p, hsa-miR-15b-5p, hsa-miR-16-5p,
hsa-miR-17-3p, hsa-miR-17-5p, hsa-miR-181a-5p, hsa-miR-182-3p, hsa-miR-182-5p, hsa-miR-183-5p, hsa-miR-185-5p, hsa-miR-186-5p, hsa-miR-188-5p, hsa-miR-18a-3p, hsa-miR-18a-5p, hsa-miR-1914-5p, hsa-miR-192-5p, hsa-miR-193b-3p, hsa-miR-195-5p, hsa-miR-196a-5p, hsa-miR-196b-5p, hsa-miR-197-3p, hsa-miR-19b-3p, hsa-miR-200a-3p, hsa-miR-200c-3p, hsa-miR-204-5p, hsa-miR-20a-5p, hsa-miR-21-5p, hsa-miR-210-3p,
hsa-miR-215-5p, hsa-miR-218-1-3p, hsa-miR-218-5p, hsa-miR-22-3p, hsa-miR-221-3p, hsa-miR-222-3p, hsa-miR-223-3p, hsa-miR-23a-3p, hsa-miR-23b-3p, hsa-miR-24-3p, hsa-miR-25-3p, hsa-miR-26a-5p, hsa-miR-26b-5p, hsa-miR-27a-3p, hsa-miR-27b-3p, hsa-miR-28-5p, hsa-miR-296-3p, hsa-miR-296-5p, hsa-miR-301a-3p, hsa-miR-30a-3p, hsa-miR-30a-5p, hsa-miR-30c-1-3p, hsa-miR-30c-2-3p, hsa-miR-30c-5p, hsa-miR-30d-5p,
hsa-miR-31-3p, hsa-miR-31-5p, hsa-miR-32-5p, hsa-miR-3200-3p, hsa-miR-320a-3p, hsa-miR-320b, hsa-miR-320d, hsa-miR-324-3p, hsa-miR-324-5p, hsa-mir-328, hsa-miR-328-3p, hsa-miR-330-3p, hsa-miR-331-3p, hsa-miR-335-5p, hsa-miR-339-5p, hsa-miR-33a-5p, hsa-miR-33b-5p, hsa-miR-340-5p, hsa-miR-342-3p, hsa-miR-345-5p, hsa-miR-346, hsa-miR-34a-5p, hsa-miR-361-5p, hsa-miR-365a-3p, hsa-miR-373-3p,
hsa-miR-374b-5p, hsa-miR-375-3p, hsa-miR-376a-3p, hsa-miR-376a-5p, hsa-miR-378a-5p, hsa-miR-421, hsa-miR-423-3p, hsa-miR-423-5p, hsa-miR-433-3p, hsa-miR-451a, hsa-miR-455-3p, hsa-miR-484, hsa-miR-500a-5p, hsa-miR-503-5p, hsa-miR-509-3p, hsa-miR-510-5p, hsa-miR-519c-3p, hsa-miR-520h, hsa-miR-548b-3p, hsa-miR-590-3p, hsa-miR-615-3p, hsa-miR-616-5p, hsa-miR-626, hsa-miR-652-3p, hsa-miR-664a-3p,
hsa-miR-671-5p, hsa-miR-7-5p, hsa-miR-708-5p, hsa-miR-744-5p, hsa-miR-758-3p, hsa-miR-760, hsa-miR-766-3p, hsa-miR-769-3p, hsa-miR-769-5p, hsa-miR-877-3p, hsa-miR-877-5p, hsa-miR-9-5p, hsa-miR-92a-1-5p, hsa-miR-92a-3p, hsa-miR-92b-3p, hsa-miR-93-3p, hsa-miR-93-5p, hsa-miR-935, hsa-miR-941, hsa-miR-96-5p, hsa-miR-98-5p, hsa-miR-99a-5p, hsa-miR-99b-5p
